microRNA set: Adrenergic signaling in cardiomyocytes
Species: Rattus norvegicus
Database: miEAA, KEGG mature

microRNAs (18):
rno-let-7a-5p rno-miR-1-3p rno-miR-145-5p rno-miR-155-5p rno-miR-15b-5p rno-miR-16-5p rno-miR-181a-5p rno-miR-181d-3p rno-miR-21-5p rno-miR-24-3p rno-miR-290 rno-miR-293-5p rno-miR-29c-3p rno-miR-30c-5p rno-miR-30e-5p rno-miR-338-3p rno-miR-34a-5p rno-miR-350
